Organism: Homo sapiens
Source: Gene Ontology annotations
Aspect: molecular function
Evidence codes: IDA direct assay

Shown not to apply (1):
- PRNP (prion protein (Kanno blood group)): enables, IDA PMID:24012003

GO term: type 8 metabotropic glutamate receptor binding
Binding to a type 8 metabotropic glutamate receptor.
Identifier: GO:0031805
Parent terms: is a G protein-coupled glutamate receptor binding
